Organism: Homo sapiens
Source: DSigDB
Evidence: text mining of abstracts

Genes named with it (12):
- AATF (apoptosis antagonizing transcription factor): PMID 21459311, 21459311, 21459311, 20555429, 20555429
- ACE (angiotensin I converting enzyme): PMID 21140270, 21688035, 21699451, 20493549, 21466773, 23711055
- ACHE (acetylcholinesterase (Yt blood group)): PMID 21459311, 21864581, 23008812, 22460064, 24201055
- AGT (angiotensinogen): PMID 22479264, 22513176, 22357413, 24175973, 21157371, 21736602
- AGTR1 (angiotensin II receptor type 1): PMID 24770651, 21161354, 21161354, 20628770, 23243430, 21699905
- ALB (albumin): PMID 21699451, 23819344, 23937849, 24583387, 23384615
- INS (insulin): PMID 22180357, 23937849, 19361967, 21104642, 23406757, 20203537
- KNG1 (kininogen 1): PMID 20538738, 23933903, 22123369, 21736602, 24117346, 21845573
- LEP (leptin): PMID 20602303, 19361967, 23800977, 22185024, 19059660
- MMP2 (matrix metallopeptidase 2): PMID 21256058, 19717156, 23384615, 20349720, 21699905
- SHBG (sex hormone binding globulin): PMID 22759780, 24984177, 23743809, 21881528, 21265582
- VEGFA (vascular endothelial growth factor A): PMID 22309361, 22123369, 24291100, 21619382, 21699905

Compound: PERINDOPRIL
